Set: PE(22:6(4Z,7Z,10Z,13Z,16Z,19Z)/20:2(11Z,14Z))
Species: Homo sapiens
Database: Harmonizome dataset HMDB Metabolites of Enzymes
Link: http://www.hmdb.ca/metabolites/HMDB09693
Set type: metabolite
Association: protein-metabolite associations by manual literature curation
Measurement: association by literature curation

Genes (42):
- ABHD4 (abhydrolase domain containing 4, N-acyl phospholipase B)
- ATP10A (ATPase phospholipid transporting 10A (putative))
- ATP10B (ATPase phospholipid transporting 10B (putative))
- ATP10D (ATPase phospholipid transporting 10D (putative))
- ATP11A (ATPase phospholipid transporting 11A)
- ATP11B (ATPase phospholipid transporting 11B (putative))
- ATP11C (ATPase phospholipid transporting 11C (ATP11C blood group))
- ATP8A1 (ATPase phospholipid transporting 8A1)
- ATP8A2 (ATPase phospholipid transporting 8A2)
- ATP8B1 (ATPase phospholipid transporting 8B1)
- ATP8B2 (ATPase phospholipid transporting 8B2)
- ATP8B3 (ATPase phospholipid transporting 8B3)
- ATP8B4 (ATPase phospholipid transporting 8B4 (putative))
- ATP9A (ATPase phospholipid transporting 9A)
- CEPT1 (choline/ethanolamine phosphotransferase 1)
- NAPEPLD (N-acyl phosphatidylethanolamine phospholipase D)
- PEBP1 (phosphatidylethanolamine binding protein 1)
- PEBP4 (phosphatidylethanolamine binding protein 4)
- PEMT (phosphatidylethanolamine N-methyltransferase)
- PISD (phosphatidylserine decarboxylase)
- PLA2G10 (phospholipase A2 group X)
- PLA2G12B (phospholipase A2 group XIIB)
- PLA2G1B (phospholipase A2 group IB)
- PLA2G2D (phospholipase A2 group IID)
- PLA2G2E (phospholipase A2 group IIE)
- PLA2G2F (phospholipase A2 group IIF)
- PLA2G3 (phospholipase A2 group III)
- PLA2G4A (phospholipase A2 group IVA)
- PLA2G4B (phospholipase A2 group IVB)
- PLA2G5 (phospholipase A2 group V)
- PLA2G6 (phospholipase A2 group VI)
- PLD1 (phospholipase D1)
- PLD2 (phospholipase D2)
- PLD3 (phospholipase D family member 3)
- PLD4 (phospholipase D family member 4)
- PLSCR1 (phospholipid scramblase 1)
- PLSCR2 (phospholipid scramblase 2)
- PLSCR3 (phospholipid scramblase 3)
- PLSCR4 (phospholipid scramblase 4)
- PLSCR5 (phospholipid scramblase family member 5)
- PLTP (phospholipid transfer protein)
- SELENOI (selenoprotein I)
